Organism: Escherichia coli K-12
Source: Gene Ontology annotations
Aspect: cellular component
Evidence codes: NAS non-traceable author statement

Genes annotated directly (5):
- sbp (sulfate/thiosulfate ABC transporter periplasmic binding protein Sbp): part of, NAS PMID:7608089
- cysU (sulfate/thiosulfate ABC transporter inner membrane subunit CysU): part of, NAS PMID:7608089
- cysA (sulfate/thiosulfate ABC transporter ATP binding subunit): part of, NAS PMID:7608089
- cysW (sulfate/thiosulfate ABC transporter inner membrane subunit CysW): part of, NAS PMID:7608089
- cysP (thiosulfate/sulfate ABC transporter periplasmic binding protein CysP): part of, NAS PMID:7608089

GO term: ATP-binding cassette (ABC) transporter complex, transmembrane substrate-binding subunit-containing
A complex for the transport of metabolites into the cell, consisting of 4 subunits: a transmembrane substrate-binding protein (known as the S component), and an energy-coupling module that comprises two ATP-binding proteins (known as the A and A' components) and a transmembrane protein (known as the T component). Transport of the substrate across the membrane is driven by the hydrolysis of ATP.
Identifier: GO:0035796
Synonyms: ATP-binding cassette (ABC) transporter complex, ECF-type; energy coupling factor (ECF)-type ABC transporter; energy-coupling factor transporter
Parent terms: is a ATP-binding cassette (ABC) transporter complex
